tRNA acetylation
Dictyostelium discoideum, Gene Ontology annotations

The modification of tRNA structure by addition of an acetyl group to tRNA. An acetyl group is CH3CO-, derived from acetic [ethanoic] acid.

Identifier: GO:0051391
Parent terms: is a tRNA modification; is a RNA acetylation
Aspect: biological process
Evidence codes: IBA biological aspect of ancestor; IEA electronic annotation

Genes annotated directly (1):
- nat10 (hypothetical protein): involved in, IBA; IEA
